Relations of Homo sapiens CNOT4 in curated interaction databases, through Pathway Commons

CNOT4 interacts with ANKRD17 (BioGRID) [PMID 29395067]; AP2M1 (BioGRID) [PMID 35831314]; ATF2 (BIND) [PMID 15546613]; BCAS2 (BioGRID) [PMID 34133714]; BICD1 (BioGRID) [PMID 28718761]; CLIC3 (BioGRID) [PMID 33961781]; CNOT1 (IntAct/BioGRID/HPRD) [PMID 10637334, 11823428, 29802328, 30692204, 35831314]; CNOT10 (BioGRID) [PMID 35831314]; CNOT2 (BioGRID) [PMID 29395067, 30692204, 35831314]; CNOT3 (BioGRID) [PMID 30692204, 35831314]; CNOT6 (BioGRID) [PMID 30692204]; CNOT6L (BioGRID) [PMID 29395067]; CNOT7 (BioGRID) [PMID 29395067]; CNOT8 (BioGRID/HPRD) [PMID 10637334, 30692204]; CNOT9 (BioGRID) [PMID 29395067, 30692204]; CPEB4 (BioGRID) [PMID 29395067]; DDX6 (BioGRID) [PMID 29395067]; E2F1 (BIND) [PMID 11799067]; E2F4 (BIND) [PMID 11799067, 15525513, 15782160]; EIF4ENIF1 (BioGRID) [PMID 29395067]; ELAVL1 (BioGRID) [PMID 19322201]; EP300 (BioGRID) [PMID 21988832]; ESR2 (BioGRID) [PMID 29509190]; FLI1 (BIND) [PMID 15735734]; GCM1 (BIND) [PMID 15864327].
CNOT4 interacts with HDAC2 (BioGRID) [PMID 30737378]; HNF4A (BIND) [PMID 14988562]; IL36RN (IntAct/BioGRID) [PMID 32296183]; JUN (BIND) [PMID 15546613]; KDM5C (BioGRID) [PMID 19346402]; KMT2A (BIND) [PMID 15960974]; LMNA (BioGRID) [PMID 32460013]; LSM14A (BioGRID) [PMID 29395067]; MAX (BIND) [PMID 12808131]; MCM2 (BioGRID) [PMID 25963833]; MEX3B (BioGRID) [PMID 29395067]; MICALL1 (BioGRID) [PMID 35831314]; MYC (BIND/IntAct) [PMID 12808131, 21150319]; PLOD1 (BioGRID) [PMID 35831314]; POLR2A (BIND) [PMID 15899964]; PRKN (BioGRID) [PMID 35256949]; RBL2 (BIND) [PMID 15525513]; RBM15 (BioGRID) [PMID 26575292]; RNF113A (BioGRID) [PMID 35819319]; SIM2 (BIND) [PMID 11782478]; SUZ12 (BIND) [PMID 15225548]; TAF1 (BIND) [PMID 12808131, 15899964]; TLE3 (BioGRID) [PMID 37689310]; TNKS1BP1 (BioGRID) [PMID 35831314]; TNRC6A (BioGRID) [PMID 29395067].
CNOT4 interacts with TNRC6B (BioGRID) [PMID 29395067]; TRIM24 (BioGRID) [PMID 35803934]; UBAP2L (BioGRID) [PMID 29395067]; UBE2B (HPRD) [PMID 15001359]; UBE2D1 (BioGRID) [PMID 19346402]; UBE2D2 (BIND/IntAct/BioGRID/HPRD) [PMID 11823428, 15001359, 15062086, 16365295, 19690564, 26575292]; UBE2D3 (IntAct/BioGRID) [PMID 19690564]; UBE2D4 (IntAct/BioGRID) [PMID 19690564]; UBE2E1 (BioGRID/HPRD) [PMID 11823428, 15001359]; UBE2E3 (IntAct/BioGRID/HPRD) [PMID 11823428, 15001359, 19690564]; UBE2N (IntAct/BioGRID) [PMID 19690564]; UBE2W (IntAct/BioGRID) [PMID 19690564]; UBQLN2 (BioGRID) [PMID 33277362]; XPO1 (BioGRID) [PMID 26673895]; YTHDF2 (BioGRID) [PMID 29395067]; YTHDF3 (BioGRID) [PMID 29395067]; YWHAB (IntAct/BioGRID) [PMID 36931259]; YWHAE (IntAct/BioGRID) [PMID 36931259]; YWHAG (IntAct/BioGRID) [PMID 36931259]; YWHAH (IntAct/BioGRID) [PMID 36931259]; YWHAQ (IntAct/BioGRID) [PMID 36931259]; ZC3H7A (BioGRID) [PMID 29395067]; ZFP36 (BioGRID) [PMID 29395067].
CNOT4 is affected by divalent metal cation (IntAct) [PMID 14681455, 19558367, 24121232, 31320642, 33138308]; magnesium(2+) (IntAct) [PMID 14681455, 19558367, 24121232, 31320642, 33138308].
CNOT4 is in a complex with CNOT1 (IntAct) [PMID 14681455, 19558367, 24121232, 31320642, 33138308]; CNOT10 (IntAct) [PMID 14681455, 19558367, 24121232, 31320642, 33138308]; CNOT11 (IntAct) [PMID 14681455, 19558367, 24121232, 31320642, 33138308]; CNOT2 (IntAct) [PMID 14681455, 19558367, 24121232, 31320642, 33138308]; CNOT3 (IntAct) [PMID 14681455, 19558367, 24121232, 31320642, 33138308]; CNOT6 (IntAct) [PMID 14681455, 19558367, 24121232, 31320642, 33138308]; CNOT6L (IntAct) [PMID 14681455, 19558367, 24121232, 31320642, 33138308]; CNOT7 (IntAct) [PMID 14681455, 19558367, 24121232, 31320642, 33138308]; CNOT8 (IntAct) [PMID 14681455, 19558367, 24121232, 31320642, 33138308]; CNOT9 (IntAct) [PMID 14681455, 19558367, 24121232, 31320642, 33138308]; TNKS1BP1 (IntAct) [PMID 14681455, 19558367, 24121232, 31320642, 33138308].